# STK38L

Organism: Homo sapiens
Source: miEAA, NPInter mature

microRNAs (57):
hsa-miR-200a-3p, hsa-miR-7-2-3p, hsa-miR-625-3p, hsa-miR-423-3p, hsa-miR-374b-3p, hsa-miR-101-3p, hsa-miR-153-3p, hsa-miR-655-3p, hsa-miR-592, hsa-miR-190b-5p, hsa-miR-493-3p, hsa-miR-496, hsa-miR-577, hsa-miR-361-3p, hsa-miR-30a-3p, hsa-miR-7-1-3p, hsa-miR-493-5p, hsa-miR-155-3p, hsa-miR-130b-3p, hsa-miR-141-3p, hsa-miR-30d-3p, hsa-miR-149-3p, hsa-miR-1275, hsa-miR-205-5p, hsa-miR-1301-3p,
hsa-miR-584-5p, hsa-miR-593-3p, hsa-miR-3065-3p, hsa-miR-548c-3p, hsa-miR-498-5p, hsa-miR-223-3p, hsa-miR-495-3p, hsa-miR-29c-3p, hsa-miR-3145-3p, hsa-miR-501-3p, hsa-miR-205-3p, hsa-miR-130a-3p, hsa-miR-515-3p, hsa-miR-190a-5p, hsa-miR-2053, hsa-miR-100-3p, hsa-miR-551b-3p, hsa-miR-576-3p, hsa-miR-29b-2-5p, hsa-miR-30e-3p, hsa-miR-181a-3p, hsa-miR-29a-3p, hsa-miR-374a-3p, hsa-miR-570-3p, hsa-miR-4287,
hsa-miR-3074-3p, hsa-miR-16-1-3p, hsa-miR-582-3p, hsa-miR-4307, hsa-miR-1183, hsa-miR-581, hsa-miR-369-3p
